Disease: immunodeficiency 59
Species: Mus musculus
Database: Alliance of Genome Resources disease annotations
Description: A B cell and dendritic cell deficiency characterized by granulocytopenia, B-cell and dentritic cell deficiency, recurrent septic infections of the respiratory tract, skin, and mucous membranes, and stress-induced hypoglycemia that has material basis in homozygous or compound heterozygous mutation in the HYOU1 gene on chromosome 11q23.3.
Identifier: DOID:0111974
Synonyms: granulocytopenia with immunoglobin abnormality; granulocytopenia with immunoglobulin abnormality; HYOU1-RELATED CONDITION; IMD59; immunodeficiency 59 and hypoglycemia
Parent terms: is a autosomal recessive disease; is a B cell and dendritic cell deficiency; is a agranulocytosis; is a agammaglobulinemia
Evidence codes: IEA electronic annotation

Associated genes (1):
- Hyou1 (hypoxia up-regulated 1): implicated via orthology, IEA based on HYOU1 (Hsa)
